AT1G12630 binding targets
Arabidopsis thaliana, Plant Cistrome DAP-seq (O'Malley et al. 2016)

Family: AP2EREBP
Product: Integrase-type DNA-binding superfamily protein
GEO sample: GSM1925018
Assay: DAP-seq on native, methylated leaf genomic DNA
Peaks: 7707
Target rule: peak summit from 1,000 bp upstream to 200 bp downstream of the gene start

Genes with a peak near their start (2846):
MAN1, MORF6, FAD6, AT4G15640, APG8A, STR16, AT4G33930, AT3G15480, WDR5b, ChiC, AT5G14990, CRK32, AT3G11950, PAD2, AT2G45990, AT5G38400, AT3G52285, LEA14, AT1G51840, AT3G49410, AT1G79620, AT1G28530, AT3G56540, UNE9, CK1,
ST2A, AT5G52550, AT5G46870, AT1G02060, SERAT1;1, AT5G24200, GH9C3, AT1G59860, AT3G04854, sks3, AT2G23100, AT5G10900, UGT85A4, AT5G55508, AT5G61890, AT2G47830, RHL41, AT5G44320, AT3G62200, GLP9, AT5G17070, CHR1, AT1G52100, GRX480, AT3G06160,
AT1G09580, CB5-A, AT2G22340, AT3G28430, AT1G12500, AT1G27480, AT2G34585, AT3G03410, XIB, SVL4, BGLU19, BT2, AT5G08400, AT5G38720, AT4G34480, ALMT9, WUS, HIT3, AT2G03230, AT1G11110, AT2G42450, AT1G76270, AT4G38401, TLP-3, AT1G65080,
AT2G43150, AT5G55893, ESP1, AT3G13350, STOMAGEN, AT3G09980, AT4G37895, AT3G62530, ECR1, AT5G66840, AT5G34780, AT2G21385, AT1G68500, AT5G07140, AT1G73570, UPL1, RPS2, ATCHX8, RHA1, AT1G16770, AT5G01200, AT3G16710, EMB3143, AT5G64220, AT2G15320,
AT3G12345, ATS, RGF6, AT2G39360, AT3G22070, AT1G58037, CRCK3, IDH-IV, AT5G45920, PETE1, HAT14, RR14, AAE1, AT2G37370, PFI, AT4G33905, BSK7, COX17, AT4G33060, AT5G02450, WEE1, AT5G10130, NAC050, TPS11, AT4G22160,
AT2G41870, AT5G19025, AT2G24410, AT3G15290, AT2G20723, AT5G26890, CKS, AT3G54625, AT5G18730, RALFL31, AT5G03460, AT1G33709, CEL5, AT5G13350, SIRB, IMD2, AT2G28720, AT3G47540, AT1G01310, COS1, AT4G00610, CYP77A6, CESA2, AT2G45700, AT1G13820,
bHLH38, AT1G78070, ATGLR1.2, TBL2, UMAMIT16-psi, VPS35C, STY8, GBF3, DEP, AT5G13560, AT3G07870, AGP17, AT1G20460, AT1G31720, AT1G49280, AT5G37170, TEX1, ATGP4, AT1G26640, AT2G17442, AT1G80550, AT3G14430, AT2G12400, AT3G09550, RABH1a,
AT4G13590, EGY2, AT1G20530, SLOMO, AT3G60300, ASHR2, UTR1, AOP3, AT5G11980, AT2G04090, TET13, AT3G50650, FIP1, AT2G22155, BGLU1, EXLA2, AT4G13400, cycp3;1, AT2G05500, UBP25, AT5G25750, PELPK2, AT2G34580, AT3G19200, AT5G67170,
AT1G19290, MPK20, OFP4, NUDX1, AT4G13955, AT5G49138, VDAC2, AT3G45443, AT4G13990, ATI1, CXIP4, BSK10, NAP57, SMC3, AT1G11125, IQD16, AT1G57613, AT5G12100, SOL1, AT2G24230, AT4G24550, CYP71B10, AT1G63810, ERD1, PDE338,
MS5, AT2G28360, PSAH-1, CESA1, PH1, FHIT, AT4G21300, RDUF2, AT3G24600, AT5G50020, AT1G63830, AT3G56470, AT3G17712, AT3G21755, AT3G21371, AT1G02960, AT3G61870, MIR156d, AT4G36032, DRP3B, SHS1, AT5G61412, AT5G02615, XCT, AT3G50860,
AT4G25660, CRY2, AT2G45161, ADK, AT3G54366, AT5G41940, MYB112, GDPD4, UMAMIT7, AT2G39520, AT3G02750, AMT1;3, PEX1, AT5G61940, ABCG27, AT1G58170, SRS7, TIM50, AT5G08200, PUP14, AT2G22280, SPL12, AT2G42920, AT1G17670, AT3G01950,
AT3G61720, AT3G03920, COR413-PM1, AT5G06865, TRM10, WEB1, AT2G01021, AT5G39600, RP2, AT1G01870, GAMMA-VPE, AT4G17760, OEP16-1, VIP2, FLA15, AT3G11405, AT4G34540, AT5G11900, ESE2, TTN1, AT2G31410, RSW3, AT3G01085, MORF3, AT1G56540,
PAD1, AT5G58480, GLIP6, PYL7, AT4G10730, ALF4, GulLO1, AT4G01400, RHS12, BGLU7, AT1G55820, UMAMIT43-psi, AT3G50420, AT3G58630, AT1G20990, PYR4, AT3G23660, UGT71B6, AT4G35820, AT5G56075, ALC, RBR1, AT3G25805, AT5G17500, AT4G35320,
AT5G39365, AT1G12411, AT1G11740, AT2G47710, TGA3, AT2G11462, EYE, 5PTASE11, AT1G21010, IDD2, AT3G50682, AT5G65860, AT3G01560, AT5G23350, AT2G28370, AT2G25185, AT4G14280, AT2G17850, AT1G74370, AXS2, AT1G76020, AT2G24780, AGL98, DEG3, PTAC5,
AT1G64500, AT5G14230, AT1G72170, AT3G23860, PrfB3, AT4G29000, MGD1, AT1G71180, ATP3, AT3G12502, AT4G36010, RIN3, TRM25, AT2G17630, AT1G11550, AT1G60525, AT1G05380, AT1G02370, FIP2, AT5G66810, CTF18, AT3G55020, AT1G28540, AT1G07901, SHH2,
AT4G25707, CKL13, AT1G02330, AT5G18850, AT3G09540, AT5G57300, AT1G04778, AT1G33230, HVA22K, EMB3135, RACK1C_AT, AAO3, AT5G01790, HTA12, AT2G37240, AT2G25964, AT1G49390, QUL1, AT2G33260, AT2G01023, AT4G36680, AT5G10820, AT2G41342, AT5G64640, AT5G20740,
AT1G44125, AT4G28920, ASPGA1, GC2, AT2G24420, CAC3, AT5G14050, ERF11, AT4G25210, AT2G05812, AT1G66820, NIA1, AT3G49925, AGL38, AT1G49475, AT5G12930, AT5G37480, PAP15, AT4G10140, ARIA, AT5G62930, AT4G02540, RAB18, AT4G24805, AT4G36270,
HDA18, AT3G16350, AT5G40620, AT1G24620, AT2G41120, DGR2, AT1G06720, AT2G42485, AT3G05980, LOH1, B73, NUP1, AT3G03280, AT3G14870, SVR1, AT3G47200, AT3G03500, PME38, EPS1, AT1G60230, AT5G52552, AT3G13226, AT5G67640, CLC-E, MEE48,
AT1G52270, AT3G07340, AT4G09560, AT4G31470, AT5G64450, AT1G12470, AT3G13740, SD1-29, AT3G09030, AT1G25682, JAZ3, CLE13, CCP2, AT5G64320, LSF1, COB, AT1G49750, GlcNAc1pUT1, HAG1, AT4G33945, ACS8, AT4G19670, RID3, AT3G21945, AT3G19340,
EDA4, AT3G59850, AT1G49032, AT1G08845, PRHA, AT3G17140, AT4G23540, AT5G04000, AT5G42635, AT1G20810, AT5G41470, AT2G16750, NAGS1, AT5G10700, GolS1, AT1G53340, AT1G08870, AT4G39952, AT3G59052, AT1G50290, CYCD3;1, LCR69, AT4G13070, ACBP4, AT5G35960,
AT3G05670, AT3G10526, MOL1, WOX13, AT2G24030, AT4G02760, PP2A-1, UGT72B3, AT4G20080, AT5G49110, AT4G10940, AT1G45170, AT3G45245, AT5G06970, AT4G39570, NAS2, AT5G58575, AT1G10350, PP2CG1, FUS9, AT3G26700, AT1G28281, MTM1, AT4G09580, AT4G21740,
AT3G03580, AT4G14100, MAGO, ATXR6, CCD7, AT3G06150, AT1G78230, SD3, AT4G11270, AT3G09750, SGT, AT3G12350, AT5G47460, AT5G49530, AT1G11850, AT2G44410, mtACP3, AT5G65960, AT5G43680, GALS1, BIN4, CYP77B1, AT5G44710, CDT1, AT5G18220,
MEE27, AT4G34960, AT5G58750, AT3G15055, ARA4, THA2, MYB65, emb1129, RECA1, AT3G50380, AT2G22820, NEK1, NAC069, AT1G76170, RLK902, AT2G46915, AT1G22410, AT5G17460, AT1G13610, GalAK, AT1G08530, ATS9, LPPbeta, AT3G14910, AT4G31760,
SWI3C, HOS1, RLP26, MAMI, AT3G50651, APD2, GLDH, AT4G14290, AT5G66060, AT5G57170, AT1G63420, AT2G42520, AT3G20710, AT5G06980, AT1G35430, ATK2, MCT2, PP7, AT3G05570, AT1G71950, LEA18, AT2G13960, HAC5, AT4G18670, EER5,
AT1G53010, AT1G55890, AT4G26055, ENODL14, AT5G33280, AT4G38092, ATCSA-1, AT2G23348, AT4G39560, AT3G61750, AT5G11570, AT1G68340, AT2G43590, AT1G62330, ERD7, AT2G37310, AT2G28600, AT4G18030, BSK3, AT5G41950, XXT4, AT1G08890, AT4G31480, AT5G09850, GTG2,
AT4G39750, AT4G28460, AT3G13140, REP, AGF1, EMB2730, AT5G39020, PUB22, AT4G01090, ADT1, AT3G51500, AT2G01422, AT3G19680, MAP1B, AT2G47120, SARA1A, AT2G42425, AT4G39795, AT4G00467, AT5G21940, AT1G04930, PYL12, AT5G63170, ARA-2, AT5G51500,
AT4G19270, AT5G05330, NIMIN-2, ETFBETA, SHN2, AT4G37295, AT1G64760, LGT9, AT5G18710, AT5G61330, CXIP1, AT4G08867, RCAR1, AT3G53890, AT1G49015, AT1G75000, ATU2AF35A, AT3G52470, AT1G60760, AT1G10090, AT1G79300, NRPB9B, UDG4, SNRK2.1, OS9,
AT2G37585, ATPUP13, AT1G10747, AT2G34050, CSI1, AT2G23118, emb2411, emb1692, PP2-B11, AT1G78280, CCP3, AT1G55590, AT3G24530, AT4G19610, AT4G28703, BUBR1, AT3G54363, APRL4, MIR172b, AT1G61920, CNX7, AT1G16520, AT3G49830, AT3G19500, AT2G27500,
AT4G09649, AT4G37380, BETA-OHASE 1, AT5G02870, AT5G13030, ACR7, P58IPK, TBL16, ADS2, AK-LYS1, SIP1, CYP709B2, AT1G11380, AT2G32070, AT4G38640, MEF20, AT2G46290, LTI30, AT3G01572, AP4.3A, AT4G22470, AT1G26200, AT4G17140, AT1G12440, AT2G42290,
AT1G07820, AT2G01720, AT5G44980, AT3G48120, AT3G43583, RARE1, AT3G29330, E2F3, AT1G60380, AT2G32315, AT2G30560, EMB1865, AT2G46200, scpl50, AT3G60270, NTMC2T4, AT3G55350, AT1G64490, AT5G05550, U2AF35B, AT3G50270, AT1G01230, AT1G12380, AT3G17675, AT3G04040,
NDF5, PIPK10, AT2G35450, AT4G09587, AT4G14695, AT4G24160, AT5G55330, AT3G18260, PP2-A1, 2-Cys Prx B, AT3G54360, AT3G28155, AT5G65840, AT5G47300, AT1G68568, AT3G08810, COR47, NCRK, ALG12, AT1G05030, AT3G51220, AT2G16800, MIR835, AT3G06778, SPPL5,
AT1G11770, IGPD, OZS1, AT5G11325, ENO1, AT2G38365, AT4G05070, AT1G02965, AT5G23360, LCR9, AT4G27560, AT5G33330, AT5G42060, ABCG34, AT1G76185, AT4G18975, LHCB6, AT5G54850, MCT1, AT3G03847, AT3G08920, TH9, ATGRIP, GH9B18, AT2G36570,
AT5G22810, AT3G13310, AT3G55430, MTHFR1, AT1G72120, AT5G35100, AT5G15520, AT2G19410, AT2G43140, GLX1, AT5G01710, THIC, DGK7, GRP20, AT5G39000, Phox1, CLPP6, AT2G02061, AT4G02200, AT4G19140, AT1G67950, AT3G04780, AT3G61540, AT3G25060, AT5G27980,
bZIP16, AT1G20490, ATK1, AT5G10070, AT5G20160, PRA1.F4, AT4G16748, E13L3, SP1L5, ELO3, PRA1.E, AT3G55680, KIN2, AT2G16360, AT3G41761, PMP, AT3G02290, AT3G28223, AtIPCS3, AT2G41730, AT1G16850, AT1G60750, DEAR2, AT3G29644, SEN2,
AT1G53530, AT1G30300, KCS11, AT1G09730, AT3G09870, PRA1.B4, EFR, AT5G47570, AT4G01270, AGP23, AT3G53820, TOP3A, AT4G31875, AT2G16290, AT3G50845, AT3G45880, NF-YC7, AT1G48860, BGAL9, AT5G22180, AT1G34340, PTR1, AT1G19230, AT3G52710, AT2G44640,
AT1G19980, UBP1A, AGP7, MKK5, AT4G30650, AT2G30320, AT4G14300, AT3G54910, EDA10, AHG2, AT1G14940, AT1G26660, DMR6, AT5G19950, AT2G43850, AT5G56140, COL3, RAP2.6, AT3G43250, AT5G58510, AT3G51990, AT3G57020, AT2G35460, RWA2, CAK4,
ROC3, AT5G22070, ARC6, TMT3, NAKR3, CAM5, AT5G26912, CRT1, AT2G23672, AT2G41178, AT3G15200, EMB1895, FUT8, AT2G34970, HDA6, AT3G09410, ATL43, AT5G66150, AT1G01940, RAP2.1, AT3G50370, ATCHR12, PYRD, ROC5, AT2G01060,
AT3G46570, AT3G44798, AT1G12064, ROF1, AT2G34290, AT3G25840, VEP1, TAPX, AT1G63820, AT3G48800, AT1G65030, HSFA3, AT4G22350, ERD10, AT2G16230, AT1G68770, RPT4A, AT4G00030, AT1G44542, ZEU1, ABR1, CHX25, AT2G34530, AT4G39550, AT5G15140,
AT2G34590, AT3G10439, AT1G36150, AT5G52780, C4H, AT2G42300, PARC6, AT1G71760, AT5G09390, BIL4, AT1G17147, AT3G48460, AT5G22100, AT5G07970, AT1G57610, AT3G26590, AT2G21480, PLP3a, AT4G37660, AT5G57570, BGAL3, NIC2, AT5G19100, PRF3, WVD2,
LUL4, AT1G80290, AT5G34829, AT4G02655, AT2G28450, AT1G06923, NRP1, NIC3, FLA13, AT3G06640, AT1G16290, BARD1, AT5G11416, AT2G03250, AT2G35765, ACO1, TEM1, AT5G55350, POLD4, AT1G31240, AT3G07250, EMB3103, TRM13, AT3G51180, ELIP2,
AT5G35460, AT2G20830, AT1G77680, AT1G54670, AGL67, AT2G43700, SNF7.1, AT3G07860, SRS2, AT1G63570, AT3G09585, AT2G35580, AT5G14360, RABH1d, emb2394, AMT1;2, LHCB4.2, AT2G17360, UGT78D3, AT3G17130, RANGAP1, AT1G09640, NF-YC1, AT1G16022, AT5G23920,
SUT2, AT5G18360, MAK10, EML3, AT5G08060, AT3G18870, AT5G14690, DHS1, AT2G16240, AT3G04890, STP6, AT5G67411, TTN5, EDA3, AT1G28580, CRD1, AT3G05905, AT5G61490, TPI, PRP40C, IRT3, AT5G03830, PAP8, THO5, AT4G30150,
AT4G20220, AT3G27420, AT5G47290, RABA2D, NFU4, SPS2F, AT4G10130, FLA8, AT4G01640, AT3G47830, AT3G18880, AT4G37280, AT3G23170, PAPS3, VIM1, AT5G12270, AT2G21690, RAD23A, AT5G22140, EC1.5, AT3G16840, AT3G18535, AT4G22760, AT5G48020, XTH8,
MTO1, AT4G33355, AT5G21080, AT5G20610, emb2742, AT2G40480, AT2G42310, AT2G05260, AT5G16280, AT1G63340, ENODL19, AT4G39170, AT2G20930, CDC48C, TIL, CUC1, AT5G01970, AT5G64730, FRS9, AT1G63730, RAP2.9, NAC005, CPSF73-II, ATG8C, OPR1,
AT1G58235, AT3G26130, PDX1.2, AT4G02420, CNGC10, AT1G26100, AT2G34250, AT5G55580, NDP1, NFU5, MMD1, AT1G28650, CBL3, AT2G43580, LIG1, BETA-VPE, AT3G62620, AT3G62810, AT2G33690, MFP2, AT1G72110, AT2G20784, NEK3, UMAMIT26, AT1G13930,
AT2G38730, LCR31, ATHXK4, PP2C5, AT3G15180, AT5G56940, AT1G15590, AT4G27510, ARF10, RECQL2, AT2G33847, SHM4, AT1G30800, AT1G71850, EDA11, FDM3, AT1G73560, AT1G04200, AT5G38730, AT5G62350, VDAC5, NATA1, SMP1, AT3G13500, AT4G02940,
AT2G27750, AT3G48450, AT1G73885, AT1G29720, AT1G72530, AT1G34315, SRPK4, PRA1.B6, AT5G05180, AT4G38650, GH9B8, CNI1, NAKR2, PCFS4, AT1G49200, CYP705A23, GATL2, SHI, CYP71A19, AT5G42850, ACS5, AT1G53345, AT5G41580, AT3G01450, ABCB16,
AT2G44830, DAN1, SPCH, PUT5, AT3G53600, AT4G31460, MOS2, AT5G49555, CSD2, AT5G59450, AT3G22421, AT1G72500, AT2G31010, AT5G59945, PSB27, GCL1, HCF136, AT4G07965, AT2G32820, AT4G24130, APK4, PERK7, AT3G60710, SIEL, AT4G15475,
AT1G67900, AT3G13840, AT4G11876, AT5G61865, AT3G26782, AT3G27025, AT1G11930, AT1G29540, GG1, LUP1, XXT5, AGL14, AT3G17150, NF-YB2, ERD3, AT3G15710, UBC12, AT5G58100, AT1G54280, AT5G51900, AT1G79660, AT1G01471, AT1G77570, AT5G05240, PYL13,
IQD23, AT1G22730, SAR1, CLPS3, AT4G10030, AT5G17350, AT3G60750, Y14, AT2G38630, AT3G12470, PGPS2, AT1G33265, EMB1789, AT1G19025, AT1G76880, AT5G38670, MSH6, GLE1, GAUT15, AT3G03852, AT1G33670, AT5G61710, AT2G45620, AT5G19700, AT5G39730,
AT5G17830, AT2G40050, STY1, AT5G38750, RKP, AT1G54420, ARF18, AT1G05140, AT1G55365, AT1G03730, AT5G01610, AT3G24150, TOM3, ATVPS33, AT4G11745, ABCG12, ERF-1, AT3G20390, AT2G42550, AT4G38552, AT1G53210, AT3G23160, PPT2, U2.2, AT3G58280,
AT3G60980, AT1G28610, AT5G14210, AT3G27865, AT2G22821, AT1G27050, ZIP3, AT3G17080, AT1G34630, AT1G64405, AT4G06534, RTNLB13, AT2G27430, AT3G25880, SYTA, AT4G05270, STT3A, AT1G55625, AT1G63310, AT2G40200, IBR10, LST8-1, AT5G05750, SGT1B, AT4G36580,
AT4G23420, AT1G28570, AT5G60460, AT4G36660, AT5G50360, AT5G39370, AT5G11770, AT2G23840, AT5G58530, AT2G39240, AT2G43235, AT1G54300, AT4G38260, AT2G33410, TOM2A, MC1, AT4G22610, AT5G65850, ARI2, AT2G14255, AIRP1, ZFP8, AT3G55930, AT4G18520, AT2G36600,
AT1G80930, AT1G51380, AT3G23460, AT4G07950, AT3G08910, AT3G17920, AT3G08640, SIS, CYP707A4, AT3G06570, AT3G11591, MORF1, TET14, AT3G27416, ARR6, AT2G21180, AT5G06750, AT1G03220, TAF12, AT5G07135, AT1G67920, AT5G61495, AT2G01480, AT3G53065, AT3G57750,
EHD1, AT1G74240, AT3G57540, AUF2, AT4G08330, LSU3, AT2G34380, AT1G75870, AT2G42480, AT4G15940, AT5G15880, AT5G15510, GTE8, HP6, AT3G55290, AT2G38480, AT4G16490, AT5G04420, FBW2, NP3, AT2G46520, VPS20.1, AT2G03310, AT3G16850, AT2G25950,
AT1G77940, AT4G01000, MRH2, SCL28, PERK15, AT3G21900, AT3G43420, RAB1C, AT2G23110, CESA5, AT5G44330, ABCI20, PPa4, EDM2, AT1G27640, AT4G13220, AT3G18215, AT5G10910, AT5G09380, AT1G18680, AT4G20210, AT3G19630, PAB6, AT2G20495, AT5G56070,
AT1G01453, MTHFR2, HAI3, CLE14, AT1G05136, AT1G10865, AT2G38030, PHB4, AT5G07030, AT2G20590, AT2G34910, AT4G15730, ROL5, AT4G36090, scpl48, AT5G19960, AT1G01930, KEA1, AT3G09440, AT5G24570, AT2G29620, AT1G80470, PRA8, AT1G70150, NBP35,
AT4G10740, AT1G07840, COQ3, MEE26, AT5G39090, G3Pp4, AT3G22180, AT4G38790, AT3G48600, AT1G04670, EXPB1, AT3G20720, ABCI21, GDI, AT3G57470, AT3G07930, AT4G29580, LBD11, AT5G58740, MES3, AT1G27880, SIGF, FBA8, FPF1, XRCC3,
RNS1, NDL2, PA200, EMB2421, XTH20, AT1G80640, ABCI16, AT1G75860, AT2G04080, AT5G21100, RAD23B, AT3G50910, AT1G18415, AT3G21950, MSR2, AT3G61200, MUR3, DRS1, AT3G22980, AT3G50751, GT18, EXPA21, AT2G28460, APEM9, AT3G19274,
AT3G52610, GONST2, NRS/ER, MIR168b, AT4G36052, FRUCT5, AT2G44290, AT2G40760, AT1G80230, AT4G22165, SPS2, LBA1, PRF5, AT1G15230, AT1G23180, SEF, RCI3, AT3G24710, AT5G59305, AT1G77550, AT3G54510, AT3G07025, AT5G44960, AT1G79030, DGK1,
AT1G22065, GLR3.4, NRAMP2, AT3G24510, PEX13, AT5G01780, AT2G47850, PP2-A3, AT1G62820, CYP81F2, AT5G06700, AT1G15810, AT1G79600, PAP9, AT1G04985, AT4G04078, AT4G38405, RAD9, AT1G50980, APE1, AT4G18530, SPHK2, AT5G43410, emb1187, AT5G44230,
PCK2, AT1G65070, AT3G01705, PMM, AT5G14680, AT3G06895, GAUT6, AT1G54290, HPL1, ILP1, MTACP-1, ARF17, AT4G17560, AT5G03030, AT1G52790, AT5G54855, AT3G23420, AT3G57340, AT2G38870, AT4G02820, AT2G24615, AT2G38025, AT1G05870, AT1G53935, AT2G32350,
AT3G61827, RRP4, GAUT10, AT3G18230, SYP32, AT1G63230, PAO3, SDS, AT2G01010, TCP17, AT1G55160, AT5G07960, TPR3, AT1G18460, ROS3, AT4G24840, AT1G14780, VLN3, AT1G07728, Lhca6, RIE1, AT5G08540, AT2G05590, DRT102, AT5G67010,
AT3G50695, AT5G01595, AT3G07920, AT1G56085, GSTU20, MAPKKK18, AT5G52540, AGL103, AT1G53633, AT3G21215, AT5G41450, PHT3;1, ABCG15, AT2G32170, EMB2261, AT1G11640, PUB19, AT3G02740, AT3G01860, AT5G24340, AT3G19235, PREP2, NAP12, AT5G20600, AT5G49320,
AT4G02040, AT1G80940, AT4G32272, AT2G40400, AT1G01305, ABCG31, AT5G10710, AT3G49230, AT5G39940, AT5G51490, AT5G07760, CAK1AT, AT5G19840, AT5G54970, RAD4, AT1G55880, AT4G34180, AT2G36895, AT5G57310, CYP96A5, AT2G05510, PES2, AT5G45410, TAP38, AT3G63270,
AT3G12950, AT4G14000, RIC3, CCR1, EXPB3, AT4G34310, AT1G13370, PRA1.B1, TRX-M4, EMB2219, AT1G75670, AT3G07440, AT1G78780, CBSX4, MCM2, UMAMIT9, AT2G19630, AT1G67365, SQS1, NEK6, AT5G10920, AT4G34090, AT5G24650, TAS3b, AT1G32860,
AT1G11785, AT5G11225, AT1G11100, AT1G08710, AT1G50954, AT1G21790, DEAR3, AT3G60897, LBD42, IQD11, AT5G39535, AGO5, IQD3, AT1G29270, UBQ10, AT3G19990, AT1G16445, VHP2;2, CWLP, QUA3, AT3G58140, AT1G14670, AT4G16510, KDTA, AT4G38780,
At17.1, AT4G29400, PGL34, AT1G32290, AT2G41600, AT5G06440, PPC4, AT5G58490, HDA05, RALFL24, AT5G40540, AT3G61715, AT5G22840, TPPI, AT4G17260, AT1G73920, AT2G37780, AT5G01881, AT1G15830, OSM34, AT3G48810, AT4G35030, AT5G27990, FRI, AT3G02930,
AT1G18280, MCA1, PTP1, AT5G64160, AT1G78480, AT5G25070, PFK2, AT2G25430, AT4G33560, AIRP2, PRK5, AT2G40233, AT1G26650, AFH1, AT2G47350, AT4G16500, AT3G01850, AT1G32172, AT3G13335, MBAC1, AT3G51130, AT1G78620, BOR5, PAP25, AT1G34150,
GSTU6, OSH1, AT3G09630, AT3G18170, AT3G06170, AT5G62660, AT5G15070, HGPT, PUX3, CLH1, AT2G47890, DL1B, AT1G80630, AT1G72070, OGG1, CLE41, AT3G44800, RABA5E, AT1G16916, GRF9, AT4G06744, AT5G41850, AT1G19680, AT1G64890, AT5G26680,
RGF5, GATA7, AT2G41225, AT1G24420, AT1G51370, AT3G50850, RSW10, AT1G56400, AT2G04100, NRT2:1, AT1G73750, AT3G21660, MYB12, AT5G53260, AT3G61420, AT3G49400, FTRA1, AT2G44340, AT3G45965, AT1G33270, RPE, AT4G14620, AT4G21570, HVA22E, AT1G68470,
AT1G04945, AT1G27090, AT1G78450, QUA1, MAPKKK14, AT5G44950, AT1G68940, AT1G18270, MEE23, AT4G30830, AT2G14846, sks5, AT4G38410, HOL2, AT3G05510, AT5G51770, AT1G67360, AT5G15220, AT1G12890, AT5G64480, AT1G77600, AT4G17540, AT2G20940, AT5G01670, AT1G51410,
SAP7, AT5G16210, ABCB9, ALKBH2, AT4G09340, TT5, AT5G44540, AT3G25210, AT1G71865, SAT32, TMM, AT3G61829, AT1G02410, AT3G22121, TBL24, AGD8, KEA2, AT2G47690, AT3G48020, TRZ1, AT5G57070, RBP45A, ENODL16, MAP70-2, AT5G13830,
AT1G14590, AT1G58248, AT1G16800, AT1G29530, AT2G04280, AT4G14500, AAE14, AT3G21460, PAT2, AT1G79160, AT5G23610, PSBO1, AT3G26930, KIN1, AT5G42200, TRX5, AT2G45780, AT2G20835, MLP328, AT1G79290, WRKY2, AT1G50450, AT1G19500, AT2G34100, AT3G18310,
SYP42, UGT89B1, MYC2, AT1G28680, AT4G14096, NCED6, AT4G00585, H2AXA, ASA2, AT1G55430, AT1G73850, AKR4C10, SK13, AT2G32415, OTP43, CYP76C4, RPT2b, AT4G36510, AT5G42860, ATMAP4K ALPHA1, TUA6, AT2G26511, AT1G15825, AT5G11810, LYK4,
WIP3, AT3G03405, AT1G29030, FU, PRP4, AT3G01720, DRH1, ZF14, EULS3, GUS2, PAI2, AT1G24600, AT5G08320, AT3G14560, NAD-ME2, AT4G29390, ENODL17, MPK10, AT5G14540, IMS1, NAC067, AT1G15165, SEP4, AT3G02900, AT1G27890,
AT2G26840, GRF10, NDL1, PLDP2, GIP2, AT1G32928, XID, AT2G47960, MGT4, AT2G31990, AT3G24840, AT4G19130, AT1G70640, AT5G58005, AT2G37200, AT5G20550, AT3G09430, AT3G06390, AT3G50250, TMT2, AT2G01070, EMB1030, Fes1C, AT1G14560, AT5G67630,
AT5G65650, AT2G35920, ACBP5, SHV3, AT1G73970, AT3G44140, AT1G03740, AT3G26510, AT1G55630, AT5G11580, TOM22-V, AT2G25250, WRKY43, AT2G05995, AT1G20480, AT3G17720, AT3G09190, AT5G15740, AT3G61826, BZIP25, AT1G80130, p24delta5, AT2G39805, AT1G75210, AT5G01175,
AT5G16100, PRN, AT3G02640, OPT4, MES10, OFP6, AT5G06755, HKL3, AT3G61560, AT4G18680, AT1G70650, ANT1, MBF1C, AT2G38010, AT4G16630, AT3G22510, AT5G07950, AT4G32190, AT1G27710, AT5G47660, AT1G53640, AT2G18193, SUS2, RAPTOR1, AT1G07500,
AT4G08455, AT2G17280, DOF2, YUC7, AT3G51980, AT5G20790, HAL3A, SCRL23, AT3G57980, AT1G04560, AT5G09975, LTI78, AT2G34360, AT5G45910, AT5G27370, CRF2, AT4G18300, AT5G63100, AT3G21620, AT4G35335, PANK2, AT2G34300, AT5G55131, MES6, AT2G11005,
AT3G19880, RAP2.10, AT2G41440, AT2G31610, ATRER1C1, AT5G20890, AT2G05060, AT1G21770, AT2G23400, COR15A, MEI1, AT5G37050, AT1G62490, 3xHMG-box2, AT3G02645, bHLH093, AT4G15450, SCL8, AT4G24170, AT5G53050, LRS1, GAUT1, AT4G22360, NAS4, ProT3,
CIP7, AT5G13340, XLG2, AT4G11845, AT4G00870, PI-4KBETA2, SYP21, LON2, LCR68, AT4G27880, AT3G19520, EMB3120, AT1G43666, FRS6, VFB1, AT5G08360, AGP18, PnsB2, AT3G04732, AT2G23390, AT5G41265, RGP5, AT3G61755, AT2G22590, AT3G03890,
JAZ6, IQD20, AT3G26470, AT2G01008, AT5G17795, CINV1, AT1G33415, AT3G52680, AT2G29654, AT3G56510, ABO5, AT5G26740, GPDHC1, AT4G27720, AT5G54531, NTRB, AT1G05860, AT3G50790, AKR2, AT5G65620, AT1G50920, HB26, AT5G01712, AT5G37550, PBC1,
TLP2, MEE31, AT5G61050, AT4G11870, GSTF10, AT1G15240, AT2G26200, ACD1-LIKE, AT1G78010, BGLU8, AGL93, GRF7, XT1, AT1G11608, AT1G50040, AT1G06650, AT1G19110, SP1L2, AT5G61520, AT1G27100, NAC064, AT4G30780, AT2G21700, AT5G13200, AT5G63690,
BTI3, USP, AT5G20225, AT1G62333, AT4G12650, DOF6, XRN3, XT2, APT3, AT1G33600, TBL28, AT5G67455, AT5G23950, AT1G23300, AT3G15760, AT1G03270, AT1G77122, NKS1, AT1G25400, AT2G27830, ATZW10, SYP111, AT3G24860, BSK11, SFR2,
IAA16, AT3G63340, AT2G33705, SUN2, AT4G27840, S1P, AT3G24190, AGY1, AT4G11440, AT4G02370, EHB1, AT5G25360, AT1G13350, AT4G17100, AT4G38760, AT4G27585, BSK4, AT4G20840, AT1G18430, AT3G56740, HBP5, ALG3, AT5G46874, AT1G33680, SDG14,
AT1G03350, AT1G80580, AT2G32320, AT5G51420, ARI8, AT3G15240, AT3G42180, MTO3, TRM82, AT1G69790, Tic20-II, AT5G15910, AT5G39410, AT1G69080, AT1G18486, RHA3A, SAUR28, AT4G29310, AT1G01350, TOR, CPK16, TGA1, AT3G44970, AT4G32530, AT3G51750,
AT4G10112, BET10, AT3G18210, AT2G44040, NG1, PFD1, AT3G17430, AT1G32950, AT3G61260, AT2G25260, AN, AT1G06010, AT2G24560, AT5G61400, MRPL11, AT5G49840, AT2G35540, MSR1, ELC, AT3G01311, ANK1, AT2G28920, POLA3, AT1G23074, AT5G22820,
DRB4, BGAL14, LDL1, AT3G56120, AT5G54720, DPA4, AT3G18362, AT1G27470, MCM10, AT2G17350, PGM2, UVI4, AT4G16190, AT1G73875, AT3G53140, AT5G59760, AT4G25550, AT3G01060, AT4G28550, AT3G17400, AT3G62528, RAD23C, AT5G10946, BT5, GLK2,
AT4G30100, GLX2-5, PDC3, MPK12, AT5G41180, NCED9, GLCAK, AT3G06545, UGT76E1, TGH, AT5G57460, ABCA8, AT4G22290, AT5G04710, GPP1, MIR398a, AT4G20030, AT4G09520, AT2G44735, AT3G06142, AT1G04684, AT5G43020, EHD2, PUB18, RHON1,
AT3G13882, AT2G25760, WIN1, AT1G27990, AT4G17718, AT5G02540, MENG, AT3G15780, ETP1, BGAL2, SYP61, AT3G52030, AT1G06730, AT1G06000, NOA1, HTA9, MPK4, AT1G57730, PRA1.G1, AT3G55940, GlcNAc1pUT2, AT3G42150, AT3G28980, SLP2, AT3G09480,
AT1G76065, AT5G61290, FBH2, AT5G63370, AT1G21440, AT2G34060, AT2G38152, CYSB, VAB1, AT3G01930, CYP76C2, MGT7, FLA16, AT2G47844, FIO1, AT1G55152, AT5G18140, AIG2L, HVA22D, AT5G56020, AAE15, AT3G52790, AT2G41760, SR34b, AT5G47940,
AT3G63360, AT1G10690, AT5G34871, AT5G45730, RAS1, PRA1.B2, AT2G46120, GolS3, AT1G22720, AT1G78760, RMR1, AT2G15270, AT3G12585, AT2G25697, AT3G50140, HSFB2A, AT2G28990, AGL75, MES9, CNGC18, HSF1, AT2G36130, AT2G45910, RKL1, PSAD-2,
AT3G01490, AT3G06035, AT5G59385, AT2G37320, PERK14, ARF1, GATA11, AT2G21187, GAD2, AT4G13110, AT4G03460, TBL38, RFC3, AT4G38670, GIK, AT5G16160, GILP, AT5G60700, AT3G42148, AT2G42170, PBC2, ADR1-L2, emb2737, AT5G41460, AT1G76970,
SCAMP2, AT1G59833, AT3G61010, AT4G38090, AT1G09483, AT2G20635, AT1G66360, AT1G68570, PAG1, AT1G71828, AT5G47620, RLP33, AT2G13440, GH9A1, AT1G55380, CCR3, BBX21, AT1G80060, SFGH, AT3G14890, COR413IM1, AT5G02021, AT2G26692, AT2G37980, AT1G18490,
AGP6, PHS1, AT5G04160, AT3G05130, AT1G49140, GDU6, AT2G16990, AT5G07570, CGR3, AT2G14860, AT2G01990, AT3G13175, AT4G10270, AT2G01680, TRXF1, EMB2771, AT5G55855, AT2G13660, XIP1, AT5G64090, AT2G41800, AT3G59830, AT2G44630, AT3G11960, AT5G62330,
AT2G36950, AT1G68270, AT1G29670, AT4G11040, CIL, GTE7, MAP2A, AT1G53200, AT5G13260, MCM5, ckl4, WRKY15, AT5G01170, AT3G12290, PGM, APC7, AT5G55505, CER9, UGT85A5, AtS40-3, AT1G47497, AT2G21130, AT3G57570, AT4G17180, ABCI19,
PAP21, FT1, CIB1, TBL19, GRP9, AT1G33250, TRP1, AT2G07746, AT3G07200, AT2G23120, AT2G42270, AT5G22970, AT4G29690, UMAMIT44, AT5G67020, AT3G51390, AT5G18540, AT5G11230, MIR848, AT5G49280, EXLA3, HVA22A, AT1G30290, NAC027, AT3G01620,
AT3G26950, AT3G49645, AT5G21020, MIR777, AT3G07940, AT3G20360, ZIP5, AT5G45700, AT4G00590, AT5G65990, AT1G29250, AT1G03020, RABA1g, AT1G03260, AT5G08315, YAB5, G6PD5, AT1G20132, TAF8, AT5G17570, VPS35B, ATECP31, AT1G11560, sks15, AAP1,
KNATM, DL1D, HCF107, AT5G58520, AT5G18525, AT2G25130, AT5G47590, AT4G16270, AT1G06148, RGP2, AT4G39520, AT2G42320, AT3G58795, UCC3, FSD3, P1R3, OFP7, GH3.1, AT3G51915, AT3G09860, DGS1, RECQ4A, AT1G56080, GLY3, AT3G27120,
TED3, AT2G26120, HTB2, GIP1, AT4G38560, SRO1, AT5G25640, MCM9, AT1G63660, AT5G61530, AT1G07128, AT3G03610, PME1, AT2G43930, AT4G15770, AT5G11850, AT1G16705, AGL30, IRT2, AT1G19530, AT3G45770, AT1G26270, UBP7, SSI2, AT5G14011,
AT1G18440, AT4G19980, EXPA12, LCV1, AT1G33330, AT4G14622, AT4G03610, AT1G27150, AT4G14490, AZG1, CSLG1, AMK2, AT1G50910, AT5G48750, AT1G78400, PFC1, AT1G19400, AT1G12760, AT5G10080, AT5G63830, AT3G18250, AT5G47690, AT3G58820, AT4G23271, AT1G74730,
AT5G60820, AT1G29041, AT2G24545, SNRK2-8, AT2G47680, AT1G07615, AT3G03420, AT1G32470, AT1G02160, AT2G46170, AT2G33550, CYCP1;1, AT3G01810, EIF2, AT5G20580, AT3G19920, AT4G14090, AT3G25855, AT1G07870, AT4G12005, ADK1, AGL24, SULTR1;3, AT2G31600, AT5G09540,
NIG, AT3G10810, AT5G15480, GOS12, AT2G46930, PLA2-BETA, OPT8, AT3G61770, AT1G02070, ATSMC2, AT2G27310, SUVR4, SLK1, NUDT2, AT1G48980, BT3, GTE6, AT5G53770, AT3G47580, AT4G28405, AT2G41231, YUC8, WCRKC1, AT2G36320, AT5G67510,
MIR390a, AT3G06770, AT5G42570, AT2G45710, GAPCP-2, SIP3, AT3G21380, AT1G47655, POM1, AT5G40790, AT5G49610, TCP11, MKK9, SHY2, AT1G27210, AT1G78910, AT4G17453, CPB, AT4G01410, EMB93, AT5G05310, AT3G03070, AT1G80380, RS31a, MIF3,
AT3G16780, Tic20-I, AT3G03990, ACHT3, GEK1, AT3G49970, iqd2, AT1G78040, NTMC2T5.1, AT3G01430, AT1G02710, RBL6, AT5G38820, GH9B1, AT1G66870, PLP3b, AT3G19370, MAPR4, AT3G07000, AT3G55420, AT1G18910, KEA4, RGL3, SERPIN1, TET3,
PHOT2, AT5G43960, AT3G43580, TRS120, AT4G12290, MYC3, AT1G16840, AT1G25320, AT2G41160, AT5G11970, OVA5, AT5G60990, AT2G41610, AT5G20660, AT4G35025, HMT-1, RBCS3B, NET1B, ATK3, SKS6, DCP2, sks17, BPG2, MIR158b, AT1G76640,
AT3G04525, PYD4, AT5G03660, GSA1, TIM44-1, AT3G09310, AT5G15870, AT5G04170, AT4G30097, AT2G39100, AT5G51360, ZFP5, AT1G19410, AT1G05740, ABCB1, AT2G17845, AT1G80720, AT5G50040, AT5G10990, AT3G01210, MOR1, AT5G55220, AT3G07850, AT2G03330, CHX14,
AT1G10770, AT1G19970, AT1G71410, COR15B, AT2G33855, emb1473, AT1G29470, AT2G41130, AT1G03022, AT5G24500, PIP1;4, AT5G35160, AT1G23220, SIP2, AT3G59890, AT5G06280, AT2G41710, AT1G77880, AT1G45180, AT2G38100, AT2G44060, AT1G60505, AT4G13730, AT4G39838, AT1G72160,
CEV1, AT3G28330, AT1G48750, AT3G57780, AT5G54210, RBL3, AT5G05300, AT1G15170, MMH-1, AT4G28930, AT1G19960, ARLA1C, PAP23, AT2G40600, AT2G26355, IAA5, AKRP, AT2G46535, AT3G06320, AT3G44950, AT5G03100, AT1G01970, AT4G19410, AT1G65950, AT4G15765,
AT5G15581, AT5G21090, AT5G25080, AT4G27790, AT2G47720, WAG1, AT2G25200, AT2G21190, PIPK11, AT5G59240, AT1G80555, BGLU3, AT4G13270, MYB99, AT3G28230, ABCG5, AT1G54520, AT1G03106, PSBR, AT2G37140, AT2G22900, TLP1, MIR868, AT5G59140, COX6B,
AT3G12870, AT4G38120, PSBQA, SAUR26, DEG14, NTRA, CNGC16, CAT5, AT4G29630, AT1G79170, AT3G62710, AMR1, TRM4, AT4G31830, Cpn60alpha2, MYB3R-5, AT5G18970, CRCK2, AT3G51510, AT3G25580, TLP7, BSK9, AT3G53990, AT5G66500, AT5G02710,
AT2G20780, AT5G41860, ESC, AT1G24320, BZO2H1, AT3G13700, AT3G14431, MYB46, PDV1, AT3G10440, AT3G60730, 3xHMG-box1, ALE2, WRKY26, ADF11, AT1G53780, AT3G25577, AT5G06165, AT1G54410, AT1G15970, LARP6a, XTH6, TUA5, AT2G29520, SPL1,
CSY3, SAUR27, UNG, AT5G18700, AT5G25800, AT2G45820, ERF3, AT1G73940, AT5G35870, PLA-I{beta]2, AT5G53270, AT3G55760, AAP8, AT1G61770, AT5G09976, AT1G53400, MYB25, PIA1, STV1, ENODL1, AT3G44840
